microRNA set: PTK2B
Species: Homo sapiens
Database: miEAA, miRTarBase mature

microRNAs (11):
hsa-miR-23b-3p, hsa-miR-335-5p, hsa-miR-3665, hsa-miR-4514, hsa-miR-4692, hsa-miR-4736, hsa-miR-517a-3p, hsa-miR-517c-3p, hsa-miR-6808-5p, hsa-miR-6893-5p, hsa-miR-940
